Organism: Homo sapiens
Source: Harmonizome dataset GAD Gene-Disease Associations
Set type: disease
Association: gene-disease associations curated from genetic association studies
Measurement: genetic association by data aggregation from genome-wide association and other genetic association studies

Genes (8):
- CSRP3 (cysteine and glycine rich protein 3)
- DMD (dystrophin)
- LMNA (lamin A/C)
- MYH7 (myosin heavy chain 7)
- PDLIM3 (PDZ and LIM domain 3)
- SCN5A (sodium voltage-gated channel alpha subunit 5)
- TCAP (titin-cap)
- TNNT2 (troponin T2, cardiac type)

Gene list: dilated cardiomyopathy
An intrinsic cardiomyopathy that results in damage to the myocardium causing the heart to pump blood inefficiently.. A form of CARDIAC MUSCLE disease that is characterized by ventricular dilation, VENTRICULAR DYSFUNCTION, and HEART FAILURE. Risk factors include SMOKING; ALCOHOL DRINKING; HYPERTENSION; INFECTION; PREGNANCY; and mutations in the LMNA gene encoding LAMIN TYPE A, a NUCLEAR LAMINA protein.|decreased function of the heart associated with cardiac enlargement and congestive heart failure (Experimental Factor Ontology, EFO_0000407)
